Organism: Homo sapiens
Source: Harmonizome dataset GO Biological Process Annotations 2015
Set type: biological process

Genes (15):
- IRF3 (interferon regulatory factor 3)
- TLR9 (toll like receptor 9)
- TLR4 (toll like receptor 4)
- IFIH1 (interferon induced with helicase C domain 1)
- IL10 (interleukin 10)
- IRF7 (interferon regulatory factor 7)
- TLR7 (toll like receptor 7)
- RIGI (RNA sensor RIG-I)
- TLR8 (toll like receptor 8)
- MAVS (mitochondrial antiviral signaling protein)
- TLR3 (toll like receptor 3)
- RIPK2 (receptor interacting serine/threonine kinase 2)
- IRF5 (interferon regulatory factor 5)
- TBK1 (TANK binding kinase 1)
- HSPD1 (heat shock protein family D (Hsp60) member 1)

Gene set: regulation of interferon-alpha production
Any process that modulates the frequency, rate, or extent of interferon-alpha production. (Gene Ontology, GO_0032647)
Link: http://amigo.geneontology.org/amigo/term/GO:0032647
